Set: insulin-like growth factor binding
Species: Homo sapiens
Database: Harmonizome dataset GO Molecular Function Annotations 2025
Description: Interacting selectively and non-covalently with an insulin-like growth factor, any member of a group of polypeptides that are structurally homologous to insulin and share many of its biological activities, but are immunologically distinct from it. (Gene Ontology, GO_0005520)
Link: http://amigo.geneontology.org/amigo/term/GO:0005520
Set type: molecular function
Association: gene-molecular function associations from curated gene annotations
Measurement: association by literature curation

Genes (16):
- CCN2 (cellular communication network factor 2)
- IGF1R (insulin like growth factor 1 receptor)
- IGF2R (insulin like growth factor 2 receptor)
- IGFALS (insulin like growth factor binding protein acid labile subunit)
- IGFBP1 (insulin like growth factor binding protein 1)
- IGFBP2 (insulin like growth factor binding protein 2)
- IGFBP3 (insulin like growth factor binding protein 3)
- IGFBP4 (insulin like growth factor binding protein 4)
- IGFBP5 (insulin like growth factor binding protein 5)
- IGFBP6 (insulin like growth factor binding protein 6)
- INSR (insulin receptor)
- ITGA6 (integrin subunit alpha 6)
- ITGAV (integrin subunit alpha V)
- ITGB3 (integrin subunit beta 3)
- ITGB4 (integrin subunit beta 4)
- LRP2 (LDL receptor related protein 2)
